# serpin family protein binding

Organism: Bos taurus
Source: Gene Ontology annotations
Aspect: molecular function
Evidence codes: IDA direct assay; IPI physical interaction

Binding to a member of the serpin protein family (serine protease inhibitors or classified inhibitor family I4). Serpins are a broadly distributed family of protease inhibitors that use a conformational change to inhibit target enzymes. They are central in controlling many important proteolytic cascades. The majority of serpins inhibit serine proteases, but serpins that inhibit caspases and papain-like cysteine proteases have also been identified. Rarely, serpins perform a non-inhibitory function; for example, several human serpins function as hormone transporters and certain serpins function as molecular chaperones or tumor suppressors.

Genes annotated directly (3):
- P00766: enables, IDA PMID:4338
- PLAT (plasminogen activator, tissue type): enables, IPI with SERPINE1 PMID:8186264
- PRSS1 (cationic trypsin): enables, IDA PMID:11944892; IPI with UniProtKB:P00974 PMID:21245536; IDA PMID:4338

Identifier: GO:0097655
Parent terms: is a protein binding
